# cytoplasmic U snRNP body assembly

Organism: Drosophila melanogaster
Source: Gene Ontology annotations
Aspect: biological process
Evidence codes: IMP mutant phenotype

The aggregation, arrangement and bonding together of proteins and RNA molecules to form a cytoplasmic U snRNP body.

Genes annotated directly (2):
- csul (capsuleen): involved in, IMP PMID:17595295
- Smn (survival motor neuron): involved in, IMP PMID:19464282

Identifier: GO:1990194
Parent terms: is a protein-RNA complex assembly; is a membraneless organelle assembly
